# regulation of DNA metabolic process

Organism: Rattus norvegicus
Source: Gene Ontology annotations
Aspect: biological process
Further genes annotated only to more specific terms: 453
Evidence codes: IEA electronic annotation

Any process that modulates the frequency, rate or extent of the chemical reactions and pathways involving DNA.

Genes annotated directly: involved in, IEA (13):
LOC134483981, LOC134485624, Hmgb1l2, Actr5, Hmgb1l1, LOC134478941, LOC108350839, AABR07035218.1, Hmgb1, Nfrkb, Hmgb1l3, Atr, Hmgb1l5

Identifier: GO:0051052
Synonyms: regulation of DNA metabolism
Parent terms: is a regulation of nucleobase-containing compound metabolic process; is a regulation of macromolecule metabolic process
Regulates: regulates DNA metabolic process
Child terms with annotated genes: regulation of DNA recombination (140); regulation of DNA replication (116); regulation of DNA repair (187); regulation of telomere maintenance (100); negative regulation of DNA metabolic process (137); positive regulation of DNA metabolic process (281); regulation of DNA strand elongation (17); regulation of strand invasion (1); regulation of DNA strand resection involved in replication fork processing (2); regulation of mitochondrial DNA metabolic process (7); regulation of meiotic DNA double-strand break formation (1); regulation of DNA catabolic process (16); regulation of DNA double-strand break processing (1); regulation of DNA biosynthetic process (91)
